Transcription factor: THAP4 (THAP domain containing 4)
Species: Homo sapiens
Database: ChEA3 tissue library, hematopoietic
Content: genes co-expressed with the factor in samples of this tissue

Co-expressed genes (300):
AC005176.1, VN1R87P, RTN4IP1, CTD-2057J6.2, ADGRF3, RP11-456N14.6, ELAC1, MRPL49, RPL12P19, RP11-466C23.5, TMEM97P2, RP11-290L1.6, HNRNPMP2, OR51B6, ZNF367, CTD-3107M8.1, CDC25B, EFNA4, MRPS16, UBTFL6, SELENOI, URM1, GCDH, ZBTB47, TTC9,
ZNF75D, RUBCN, RBM10, RP11-81H14.4, AC006014.8, DAP, AC098831.4, METTL3, TMEM141, TBL3, NCKIPSD, RP11-302B13.5, HNRNPA3P13, WBP11P1, DARS2, HNRNPA3P1, ATAD3A, E2F1, RP11-281O15.7, MRPL1, SDHB, RACK1, PPRC1, PRMT1, TRAJ23,
GPS1, C6orf136, AP2M1, ZDHHC8, YIF1A, NME2, MIIP, PSMC1P5, CXXC1, CTC-209L16.1, RPL8, RPLP0, ELK1, TRAV23DV6, PHB1P21, MAEA, COPE, ADISSP, POLR2E, DRAP1, ANG, SNRPA, UBL4A, RP11-115A15.2, AGPAT2,
RUVBL2, SART1, SLC35A1, CTD-2182N23.1, EIF5A, NOC4L, POU3F2, CSE1L, COX6B1P3, DNMT3L, RPL13A, GNPDA1, PA2G4, RPL7A, EIF2S3B, HSPBP1, RPS5, MDH2, TRAF7, CIT, TIMM13, SPATA24, RPN2, SNRPB, AUP1,
SRR, UBE2M, EMG1, ADRM1, PSMA5, USP5, RPL18, SF3B4, PSMB7, GAPDHP55, AMIGO3, USP50, MCM2, IGHJ3, EIF3I, AC004987.9, SIGMAR1, PPIHP1, PES1, BOP1, EIF3G, HMGN1P19, RP4-592A1.2, ARHGAP42, MRPS2,
ALYREF, ISOC2, HDDC2, PFAS, PPM1G, AC090960.1, TRIM28, RPS2, LSM4, PYCR1, EPHA8, RPS10, LMAN2, STRA13, RP3-507I15.1, MRPL38, MRPL12, RP11-314A20.1, ZNF322P1, PELO, PRDX6, MIF, MRPL47, IDH3B, TTLL12,
MRPS34, NCBP1, FTSJ1, RPL36A, CDK4, RPS10P21, RMP64, DDT, RANGAP1, GAPDH, SLC52A2, SLC25A3, TTC5, SGTA, B3GALT6, EIF4EBP1, PPP1R12A, RANP1, RNF26, PPIAL4A, RPS16, JPT2, RP11-423E7.1, EYA3, C1orf74,
MCM6, CDC20, HMGN2, FEN1, WDR18, HNRNPA3P14, RBM42, SRP68P2, LRRC59, HMGN2P17, AK2P2, NDUFB11, RPL14, RPL35, SLC25A6, TCAF1P1, TSR2, TMEM109, RETREG2, PHF23, RPL36, RPL37A, MMAB, IPO4, ITGB1P1,
SUMO2P6, CCT7, RPL27A, EXOSC4, CEP15, COPZ1, POC1A, SFXN4, AC002398.9, INTS14, ACO2, RP11-383G10.3, RPL18A, RPL23AP51, TMED1, DCTD, CYC1, NPM1P10, EEF1D, RPS19, PSMD8, HMGA1, MMS22L, PPIL1, HMGXB4,
TMPO, LRRC14, RPL19, RPLP1, CUZD1, RP11-294C11.5, CYCSP19, WDR24, MAZ, PAFAH1B3, COX8A, KHSRP, RTRAF, CTD-2116N17.1, MTA1, SEPHS2, ENDOG, GTF3C5, YWHAZP8, YARS1, MGAT5, MELTF, NDUFB6, RP11-101P17.15, MYPOP,
NELFB, DNAJC9, IFRD2, GOT1, ARMC12, SLC19A1, RRP9, PCNA, AAMP, ACD, TUFM, ARHGDIA, CTD-2576F9.1, HNRNPF, ACOT8, AC104534.3, PCYT2, FARSA, AP3B1, RPL35P8, CCT3, PEBP1, CTD-2583A14.1, INTS11, FBLN2,
SCRIB, TRMT61A, INTS13, RP11-381E24.4, IRAK1, HSFX2, SLC27A2, SCAF1, HNRNPC, KCNMB2, NDUFV1, HSF1, SND1, ZSWIM9, RPL29, RPGR, LRSAM1, IMPDH2, SLC38A5, MYC, GSTA10P, PHB2, CACYBP, GPAA1, TIMCC
